# cerebral cavernous malformation 1

Organism: Homo sapiens
Source: Rat Genome Database disease ontology annotations
Evidence codes: IAGP association of genotype and phenotype

A cerebral cavernous malformation that has material basis in heterozygous mutation in the KRIT1 gene on chromosome 7q21.

Genes annotated directly (3):
- KRIT1 (KRIT1 ankyrin repeat containing): IAGP from ClinVar; IAGP from OMIM; IAGP from ClinVar PMID:10508515; 9 more
- PDCD10 (programmed cell death 10): IAGP from ClinVar PMID:25741868
- PTGIS (prostaglandin I2 synthase): exacerbates, IAGP PMID:26795600

Identifier: DOID:0080491
Synonyms: CCM1; cerebral cavernous malformations 1; KRIT1-RELATED CONDITION; KRIT1-RELATED DISORDERS
Parent terms: is a autosomal dominant disease; is a Familial Cerebral Cavernous Malformation
